Organism: Xenopus tropicalis
Source: Alliance of Genome Resources disease annotations
Evidence codes: IEA electronic annotation

Associated genes (3):
- nek8 (NIMA-related kinase 8): implicated via orthology, IEA based on niki (Dme)
- nek1 (NIMA-related kinase 1): implicated via orthology, IEA based on NEK1 (Hsa), Nek1 (Mmu)
- nek9 (NIMA-related kinase 9): implicated via orthology, IEA based on niki (Dme)

Disease: amyotrophic lateral sclerosis type 24
An amyotrophic lateral sclerosis that is characterized by adult-onset loss of motor neurons and that has material basis in heterozygous mutation in the NEK1 gene on chromosome 4q33.
Identifier: DOID:0081378
Synonyms: ALS24; amyotrophic lateral sclerosis 24
Parent terms: is a autosomal dominant disease; is a amyotrophic lateral sclerosis
